Organism: Homo sapiens
Source: miEAA, miRTarBase mature

microRNAs (12):
hsa-miR-3127-3p, hsa-miR-6867-3p, hsa-miR-629-3p, hsa-miR-6830-3p, hsa-miR-212-3p, hsa-miR-6756-3p, hsa-miR-375-3p, hsa-miR-132-3p, hsa-miR-6832-3p, hsa-miR-4713-5p, hsa-miR-21-5p, hsa-miR-769-3p

microRNA set: PHF20L1
